# PTX3

Organism: Homo sapiens
Source: Harmonizome dataset Pathway Commons Protein-Protein Interactions
Set type: interacting protein
Association: protein-protein associations from low-throughput or high-throughput protein-protein interaction data
Measurement: association by data aggregation

pentraxin 3, long.  (NCBI Entrez Gene Database, 5806)

Genes (8):
- C1QA (complement C1q A chain)
- C1QB (complement C1q B chain)
- C1QC (complement C1q C chain)
- C1R (complement C1r)
- C1S (complement C1s)
- C3 (complement C3)
- CFH (complement factor H)
- FGF2 (fibroblast growth factor 2)

Link: http://www.ncbi.nlm.nih.gov/gene/5806
